# Hereditary peripheral nervous disorder

Organism: Homo sapiens
Source: Enrichr library Rare Diseases GeneRIF ARCHS4 Predictions
Set type: genes associated with a disease
Resource: https://www.ncbi.nlm.nih.gov/gene/about-generif

Genes (200):
AARS1, ABCA2, ABR, ACAP3, ADAM11, ADD1, ADGRB2, ADORA1, AGAP2, AGAP3, AK5, ANKRD52, AP2B1, AP2M1, APBB1, APLP1, APP, ARF3, ARHGAP35, ARHGEF25, ASPNAT, ATN1, ATP1A3, ATP2A2, ATP2B2,
ATP6V0A1, ATXN7L3, BCL2L2, BLTP2, BRSK1, BSN, CADM3, CALM3, CAMK2A, CAMKK2, CAMTA2, CARNS1, CCAR2, CDC42BPB, CEND1, CLIP2, CLIP3, CLPTM1, CLSTN3, CNTNAP1, CPLX1, CPLX2, CTIF, DCTN1, DIRAS1,
DLG4, DNAJB2, DNAJC5, DNAJC6, DNM1, DYNC1H1, DYNLL2, EEF1A2, EIF4G1, EPB41L1, FAIM2, FAM131B, FAM163B, FAM168A, FAM168B, FBXL16, FBXL19, FBXO41, GABARAPL1, GABBR1, GABRD, GAS7, GDI1, GIT1, GNAO1,
GNB1, GNL1, GPRC5B, GRIN1, HCN2, HIRA, HPCAL4, IDS, IGSF8, ITPK1, KCNC1, KCNC3, KCNJ9, KCNQ2, KCTD2, KDM5C, KIAA0513, KIF1A, KIF3C, KLC2, LGI3, LMTK3, LYNX1, MADD, MAP1A,
MAP3K10, MAP4, MAP6D1, MAPK8IP1, MAPK8IP2, MAPK8IP3, MAPRE3, MBP, MEGF8, MFN2, MINK1, MPRIP, MTSS2, MTURN, NACC2, NAPB, NCDN, NCS1, NDRG2, NDRG4, NEURL4, NFE2L1, NGEF, NRXN2, PACSIN1,
PAQR6, PDZD4, PHYHIP, PI4KA, PIP5K1C, PKD1, PLEKHB1, PLEKHM2, PNMA8B, PPFIA3, PPFIA4, PPP1R9B, PPP2R2C, PPP2R5B, PPP3R1, PRKACA, PRKAR1B, PRPF19, PRPF8, PRRC2A, PRRC2B, PSD, PTPA, RAB3A, RAP1GAP,
RIMS3, RNF187, RP5-1187M17.10, RUSC2, SBF1, SCAF1, SCAMP5, SEPTIN4, SEPTIN5, SEPTIN8, SLC12A5, SLC17A7, SLC22A17, SLC25A23, SLC6A17, SLC8A2, SMG5, SNAP25, SNAP91, SNCB, SNPH, SORT1, SPTAN1, SPTBN2, SPTBN4,
SREBF2, STX1B, STXBP1, SYN1, SYN2, SYNGR1, SYP, TAOK2, TEF, THRA, TMEM151B, TMEM59L, TNPO2, TOLLIP, TOM1L2, TPPP, TUBB4A, UPF1, USP5, VSNL1, WBP2, YWHAG, YWHAH, ZC3H7B, ZER1
